Organism: Homo sapiens
Source: Harmonizome dataset PFOCR Pathway Figure Associations 2024
Set type: pathway
Association: protein-pathway associations extracted from figures in published literature
Measurement: association by literature curation

Genes (9):
- PTEN (phosphatase and tensin homolog)
- TSC1 (TSC complex subunit 1)
- MTOR (mechanistic target of rapamycin kinase)
- BCL10 (BCL10 immune signaling adaptor)
- TEC (tec protein tyrosine kinase)
- TSC2 (TSC complex subunit 2)
- MALT1 (MALT1 paracaspase)
- PI3 (peptidase inhibitor 3)
- PDK1 (pyruvate dehydrogenase kinase 1)

Set: PMC2358943__F1
Metabolism of PtdIns(4,5)P2 by PLCG and PI3K (Pathway Figure Optical Character Recognition, )
Study: PMC2358943
Link: https://pfocr.wikipathways.org/figures/PMC2358943__F1.html
